# aphakia

Organism: Mus musculus
Source: Mouse Genome Informatics, Mammalian Phenotype annotations of single-gene genotypes

absence of the crystalline lens of the eye

Genes whose perturbation gives this phenotype (32):
- Ppp1r13l (protein phosphatase 1, regulatory subunit 13 like): Ppp1r13l<woe2>/Ppp1r13l<woe2> PMID:22928477
- Adam17 (a disintegrin and metallopeptidase domain 17): Adam17<woe>/Adam17<woe> PMID:20194968
- Pax6 (paired box 6): Pax6<Sey>/Pax6<Sey> PMID:3794606
- Ftx (Ftx transcript, Xist regulator, non-protein coding): Ftx<tm1.1Oka>/Ftx<tm1.1Oka> PMID:30237402
- Gas2l2 (growth arrest-specific 2 like 2): Gas2l2<tm1a(KOMP)Wtsi>/Gas2l2<tm1a(KOMP)Wtsi>
- Ndst1 (N-deacetylase/N-sulfotransferase (heparan glucosaminyl) 1): Ndst1<tm1.1Grob>/Ndst1<tm1.1Grob> PMID:16020517
- Mab21l1 (mab-21-like 1): Mab21l1<tm1Nao>/Mab21l1<tm1Nao> PMID:12642482
- B9d2 (B9 protein domain 2): B9d2<tm1a(EUCOMM)Wtsi>/B9d2<tm1a(EUCOMM)Wtsi>
- Pygo2 (pygopus 2): Pygo2<tm1.2Xdai>/Pygo2<tm1.2Xdai> PMID:17458864
- Ehbp1l1 (EH domain binding protein 1-like 1): Ehbp1l1<tm1a(EUCOMM)Wtsi>/Ehbp1l1<tm1a(EUCOMM)Wtsi>
- Fat1 (FAT atypical cadherin 1): Fat1<tm1Cfc>/Fat1<tm1Cfc> PMID:12724416
- Brd2 (bromodomain containing 2): Brd2<em1(IMPC)Wtsi>/Brd2<em1(IMPC)Wtsi>
- Cert1 (ceramide transporter 1): Cert1<tm1a(KOMP)Wtsi>/Cert1<tm1a(KOMP)Wtsi>
- Znrf3 (zinc and ring finger 3): Znrf3<tm1.1Fcon>/Znrf3<tm1.1Fcon> PMID:22575959
- Atf4 (activating transcription factor 4): Atf4<tm1Jml>/Atf4<tm1Jml> PMID:10885750
- Col4a2 (collagen, type IV, alpha 2): Col4a2<em1(IMPC)Wtsi>/Col4a2<em1(IMPC)Wtsi>
- Morc2a (microrchidia 2A): Morc2a<em1(IMPC)Wtsi>/Morc2a<em1(IMPC)Wtsi>
- Alkbh1 (alkB homolog 1, histone H2A dioxygenase): Alkbh1<tm1Klng>/Alkbh1<tm1Klng> PMID:21072209
- Psph (phosphoserine phosphatase): Psph<tm1a(EUCOMM)Hmgu>/Psph<tm1a(EUCOMM)Hmgu>
- Smg9 (SMG9 nonsense mediated mRNA decay factor): Smg9<tm1b(EUCOMM)Wtsi>/Smg9<tm1b(EUCOMM)Wtsi>
- Bmp7 (bone morphogenetic protein 7): Bmp7<Tg(BCL2)114Cro>/Bmp7<Tg(BCL2)114Cro> PMID:9013703; Bmp7<tm1Kry>/Bmp7<tm1Kry> PMID:7590255
- Lhx2 (LIM homeobox protein 2): Lhx2<tm1Dra>/Lhx2<tm1Dra> PMID:9247336
- Otx2 (orthodenticle homeobox 2): Otx2<tm1Sia>/Otx2<+> PMID:7590242
- Grip1 (glutamate receptor interacting protein 1): Grip1<eb>/Grip1<eb> PMID:10974668
- Bld (blind): Bld/Bld<+> PMID:5656921
- Fancd2 (Fanconi anemia, complementation group D2): Fancd2<em1Tzh>/Fancd2<em1Tzh> PMID:31078270
- Trim45 (tripartite motif-containing 45): Trim45<tm1a(KOMP)Wtsi>/Trim45<tm1a(KOMP)Wtsi>
- Pitx3 (paired-like homeodomain transcription factor 3): Pitx3<eyl>/Pitx3<eyl> PMID:20033184
- Mab21l2 (mab-21-like 2): Mab21l2<tm1Nao>/Mab21l2<tm1Nao> PMID:15385160
- Nat2 (N-acetyltransferase 2 (arylamine N-acetyltransferase)): Nat2<tm1Esim>/Nat2<+> PMID:17487534
- Mybphl (myosin binding protein H-like): Mybphl<tm1a(KOMP)Wtsi>/Mybphl<tm1a(KOMP)Wtsi>
- Atp11a (ATPase, class VI, type 11A): Atp11a<tm1a(KOMP)Wtsi>/Atp11a<tm1a(KOMP)Wtsi>

Identifier: MP:0003078
Synonyms: absence of lens; absent lens
Parent terms: is a abnormal lens morphology
